# Resting Tremor

Organism: Homo sapiens
Source: Harmonizome dataset DisGeNET Gene-Phenotype Associations
Set type: phenotype
Association: gene-phenotype associations curated from genetic association studies
Measurement: genetic association by data aggregation from genome-wide association and other genetic association studies

A resting tremor occurs when muscles are at rest and becomes less noticeable or disappears when the affected muscles are moved. Resting tremors are often slow and coarse. (Human Phenotype Ontology, HP_0002322)

Genes (56):
- ACHE (acetylcholinesterase (Yt blood group))
- ADCY5 (adenylate cyclase 5)
- ADH1C (alcohol dehydrogenase 1C (class I), gamma polypeptide)
- ADORA2A (adenosine A2a receptor)
- ADRB2 (adrenoceptor beta 2)
- ATP1A3 (ATPase Na+/K+ transporting subunit alpha 3)
- ATP6AP2 (ATPase H+ transporting accessory protein 2)
- ATP7A (ATPase copper transporting alpha)
- ATXN2 (ataxin 2)
- C9orf72 (C9orf72-SMCR8 complex subunit)
- CACNA1G (calcium voltage-gated channel subunit alpha1 G)
- CHCHD2 (coiled-coil-helix-coiled-coil-helix domain containing 2)
- CHRM4 (cholinergic receptor muscarinic 4)
- COQ2 (coenzyme Q2, polyprenyltransferase)
- CYP2D6 (cytochrome P450 family 2 subfamily D member 6 (gene/pseudogene))
- DNAJC13 (DnaJ heat shock protein family (Hsp40) member C13)
- DNAJC6 (DnaJ heat shock protein family (Hsp40) member C6)
- DNMT1 (DNA methyltransferase 1)
- DRD2 (dopamine receptor D2)
- DRD3 (dopamine receptor D3)
- EIF4G1 (eukaryotic translation initiation factor 4 gamma 1)
- FMR1 (fragile X messenger ribonucleoprotein 1)
- GBA1 (glucosylceramidase beta 1)
- GIGYF2 (GRB10 interacting GYF protein 2)
- GLUD2 (glutamate dehydrogenase 2)
- HTR1A (5-hydroxytryptamine receptor 1A)
- HTR2A (5-hydroxytryptamine receptor 2A)
- HTR2C (5-hydroxytryptamine receptor 2C)
- LRRK2 (leucine rich repeat kinase 2)
- MAN1B1 (mannosidase alpha class 1B member 1)
- MAPT (microtubule associated protein tau)
- MECP2 (methyl-CpG binding protein 2)
- MICU1 (mitochondrial calcium uptake 1)
- NR4A2 (nuclear receptor subfamily 4 group A member 2)
- OPA3 (outer mitochondrial membrane lipid metabolism regulator OPA3)
- PINK1 (PTEN induced kinase 1)
- PODXL (podocalyxin like)
- POLG (DNA polymerase gamma, catalytic subunit)
- POLG2 (DNA polymerase gamma 2, accessory subunit)
- PRKN (parkin RBR E3 ubiquitin protein ligase)
- PRKRA (protein activator of interferon induced protein kinase EIF2AK2)
- RAB39B (RAB39B, member RAS oncogene family)
- RRM2B (ribonucleotide reductase regulatory TP53 inducible subunit M2B)
- SCN8A (sodium voltage-gated channel alpha subunit 8)
- SLC25A4 (solute carrier family 25 member 4)
- SLC6A3 (solute carrier family 6 member 3)
- SNCA (synuclein alpha)
- SNCAIP (synuclein alpha interacting protein)
- SPG11 (SPG11 vesicle trafficking associated, spatacsin)
- SYNJ1 (synaptojanin 1)
- TAF1 (TATA-box binding protein associated factor 1)
- TBP (TATA-box binding protein)
- TRH (thyrotropin releasing hormone)
- TWNK (twinkle mtDNA helicase)
- VPS13C (vacuolar protein sorting 13 homolog C)
- VPS35 (VPS35 retromer complex component)

Link: https://www.disgenet.org/browser/0/1/0/C0234379
